Organism: Rattus norvegicus
Source: Alliance of Genome Resources disease annotations
Evidence codes: IEA electronic annotation

Associated genes (1):
- Hps4 (HPS4, biogenesis of lysosomal organelles complex 3 subunit 2): implicated via orthology, IEA based on HPS4 (Hsa), Hps4 (Mmu)

Disease: Hermansky-Pudlak syndrome 4
A Hermansky-Pudlak syndrome that has material basis in homozygous or compound heterozygous mutation in the HPS4 gene on chromosome 22q12.1.
Identifier: DOID:0060542
Synonyms: HPS4; HPS4-RELATED CONDITION
Parent terms: is a Hermansky-Pudlak syndrome
